# Holoprosencephaly 10

Organism: Rattus norvegicus
Source: Rat Genome Database disease ontology annotations
Evidence codes: ISO sequence orthology

Genes annotated directly (2):
- Disp1 (dispatched RND transporter family member 1): ISO from OMIM; ISO from ClinVar PMID:25741868
- Gli2 (GLI family zinc finger 2): ISO from ClinVar PMID:14581620

Identifier: DOID:9008280
Synonyms: Holoprosencephaly with Microphthalmia and First Branchial Arch Anomalies; HPE10
Parent terms: is a chromosome 1q41-q42 deletion syndrome; is a microphthalmia; is a holoprosencephaly; is a Facies
